TG(15:0/18:3(9Z,12Z,15Z)/18:2(9Z,12Z))
Homo sapiens, Harmonizome dataset HMDB Metabolites of Enzymes

Link: http://www.hmdb.ca/metabolites/HMDB43641
Set type: metabolite
Association: protein-metabolite associations by manual literature curation
Measurement: association by literature curation

Genes (34):
- APOA1 (apolipoprotein A1)
- APOA4 (apolipoprotein A4)
- APOA5 (apolipoprotein A5)
- APOB (apolipoprotein B)
- APOC3 (apolipoprotein C3)
- APOE (apolipoprotein E)
- CD36 (CD36 molecule (CD36 blood group))
- CEL (carboxyl ester lipase)
- CES1 (carboxylesterase 1)
- CETP (cholesteryl ester transfer protein)
- CPT1A (carnitine palmitoyltransferase 1A)
- CPT1B (carnitine palmitoyltransferase 1B)
- CPT2 (carnitine palmitoyltransferase 2)
- DGAT1 (diacylglycerol O-acyltransferase 1)
- DGAT2 (diacylglycerol O-acyltransferase 2)
- LIPA (lipase A, lysosomal acid type)
- LIPC (lipase C, hepatic type)
- LIPE (lipase E, hormone sensitive type)
- LIPF (lipase F, gastric type)
- LIPG (lipase G, endothelial type)
- LPL (lipoprotein lipase)
- MGLL (monoglyceride lipase)
- MOGAT1 (monoacylglycerol O-acyltransferase 1)
- MOGAT2 (monoacylglycerol O-acyltransferase 2)
- MOGAT3 (monoacylglycerol O-acyltransferase 3)
- MTTP (microsomal triglyceride transfer protein)
- P4HB (prolyl 4-hydroxylase subunit beta)
- PLB1 (phospholipase B1)
- PNLIP (pancreatic lipase)
- PNLIPRP1 (pancreatic lipase related protein 1)
- PNLIPRP2 (pancreatic lipase related protein 2 (gene/pseudogene))
- PNPLA3 (patatin like domain 3, 1-acylglycerol-3-phosphate O-acyltransferase)
- PNPLA4 (patatin like domain 4, phospholipase and triacylglycerol lipase)
- SLC27A1 (solute carrier family 27 member 1)
